# neuromuscular process

Organism: Homo sapiens
Source: Gene Ontology annotations
Aspect: biological process
Evidence codes: IBA biological aspect of ancestor; IDA direct assay; IEA electronic annotation; IGI genetic interaction; IMP mutant phenotype; ISS sequence or structural similarity; NAS non-traceable author statement

Any process pertaining to the functions of the nervous and muscular systems of an organism.

Genes annotated directly (10):
- CHRNA1 (cholinergic receptor nicotinic alpha 1 subunit): involved in, IMP PMID:9546329
- HOXA1 (homeobox A1): involved in, IDA PMID:16155570
- KCNA1 (potassium voltage-gated channel subfamily A member 1): involved in, IMP PMID:17136396; ISS; IEA
- STRA6 (signaling receptor and transporter of retinol STRA6): involved in, IMP PMID:17273977
- MYCBP2 (MYC binding protein 2): involved in, ISS; IEA
- UBA5 (ubiquitin like modifier activating enzyme 5): involved in, IGI with UniProtKB:Q9VYY3 PMID:26872069
- CHRND (cholinergic receptor nicotinic delta subunit): involved in, NAS PMID:18252226
- DCTN1 (dynactin subunit 1): involved in, IMP (occurs in spinal cord motor neuron) PMID:18305234
- OPA3 (outer mitochondrial membrane lipid metabolism regulator OPA3): involved in, IBA
- AGTPBP1 (ATP/GTP binding carboxypeptidase 1): involved in, ISS

Genes annotated directly: involved in, IEA (4):
KCNQ1, KCNAB2, EDNRA, CNTNAP1

Further genes annotated to more specific terms (68):
GAA, NRXN1, NEUROG1, TNF, CHRNG, MYH14, STAC, GCH1, TNNI3, MYH3, TNNI2, DCANP1, VTI1A, GLRA1, TCAP, TNNC2, SHANK3, CCDC78, UCN, VPS35, SHANK1, BACE1, TNNT3, GLRB, CLN3,
TPP1, TTN, CTNNA2, REST, STAC2, NLGN2, MYO7A, DRD2, PVALEF, TMEM150C, NPR2, HSP90AA1, PTEN, CA3, JSRP1, PRRT2, SYNM, STAC3, PAFAH1B1, TIFAB, CHRNE, EEF2, USH1C, CNTNAP2, CHRNB1,
MB, TNNT1, TUBA1A, GRID2, DRD3, TNNC1, PCDH15, TNNI1, CHUK, MYH8, MYH7, MAP1A, CLRN1, CDH23, DLG4, USH1G, RCSD1, ADORA2A

Identifier: GO:0050905
Synonyms: neuromotor process; neuromuscular physiological process
Parent terms: is a nervous system process
Child terms with annotated genes: startle response (14); musculoskeletal movement (37); neuromuscular process controlling posture (4); neuromuscular process controlling balance (19)
